GO term: pseudouridylate synthase activity
Species: Candida albicans SC5314
Database: Gene Ontology annotations
Description: Catalysis of the reaction: D-ribose 5-phosphate + uracil = H2O + pseudouridine 5'-phosphate.
Identifier: GO:0004730
Synonyms: pseudouridine monophosphate synthase activity; pseudouridine-5'-phosphate glycosidase activity
Parent terms: is a hydro-lyase activity
Aspect: molecular function
Evidence codes: IBA biological aspect of ancestor; IEA electronic annotation

Genes annotated directly (2):
- CAALFM_C307910WA (uncharacterized protein): enables, IEA; IBA
- CAALFM_C307920WA (uncharacterized protein): enables, IEA; IBA
